GO term: isopentenyl pyrophosphate transmembrane transporter activity
Species: Schizosaccharomyces pombe
Database: Gene Ontology annotations
Description: Enables the transfer of isopentenyl pyrophosphate from one side of a membrane to the other.
Identifier: GO:0170045
Synonyms: IPP transmembrane transport activity; isopentenyl diphosphate transmembrane transport activity
Parent terms: is a organophosphate ester transmembrane transporter activity; is a lipid transmembrane transporter activity
Aspect: molecular function
Evidence codes: TAS traceable author statement

Genes annotated directly (1):
- hem25 (glycine transporter Hem25): enables, TAS (part of isopentenyl pyrophosphate import into mitochondrion) PMID:37813972
